Organism: Streptococcus pyogenes
Source: iModulonDB, dataset modulome
Method: independent component analysis of an RNA expression compendium
Expression variance explained: 0.65%

Member genes:
- araD (SP5448_00940): ribulose 5-phosphate epimerase [Carbohydrate transport and metabolism]
- sigH_1 (SP5448_01465): competence protein ComX [Transcription]
- SP5448_03500: oxidoreductase [Function unknown]
- SP5448_03505: hypothetical protein [Function unknown]
- SP5448_03525: DNA-binding protein [Transcription]
- SP5448_03530: excisionase [Function unknown]
- SP5448_03535: hypothetical protein [Function unknown]
- SP5448_03540: replication protein [Function unknown]
- dnaD_1 (SP5448_03545): DNA replication protein [Function unknown]
- SP5448_03550: hypothetical protein [Function unknown]
- SP5448_03560: hypothetical protein [Function unknown]
- SP5448_03565: hypothetical protein [Function unknown]
- recT (SP5448_03570): recombinase RecT [Replication, recombination and repair]
- pi112 (SP5448_03575): hypothetical protein [Replication, recombination and repair]
- SP5448_03585: hypothetical protein [Function unknown]
- SP5448_03590: hypothetical protein [Function unknown]
- SP5448_03720: hypothetical protein [Function unknown]
- SP5448_04475: hypothetical protein [Function unknown]
- SP5448_04600: hypothetical protein [Function unknown]

iModulon: Phage_2-2 iModulon
Regulator: Phage_2
Category: Uncharacterized
Overlap with the known regulon: precision 68%, recall 25%
